Organism: Rattus norvegicus
Source: TISSUES (Jensen lab), knowledge channel; confidence from 1 to 5
Aspect: BrendaTissueOBO

Genes annotated directly (1):
- Rplp0 (ribosomal protein lateral stalk subunit P0): confidence 4, UniProtKB-RC

Term: myeloid dendritic cell
The most common division of dendritic cells is myeloid versus plasmacytoid. The myeloid dendritic cells are developed from myeloid precursors and are most similar to monocytes. They are made up of at least two subsets: 1. the more common mDC-1, which is a major stimulator of T cells and 2. the extremely rare mDC-2, which may have a function in fighting wound infection. They secrete IL-12.
Identifier: BTO:0004721
Parent terms: is a dendritic cell
